# spleen red pulp

Organism: Mus musculus
Source: Alliance of Genome Resources curated wild-type expression
Aspect: anatomical structure

Genes expressed here (58):
- Parp9 (poly (ADP-ribose) polymerase family, member 9): (TS28, RNA in situ) PMID:18069692
- Hemgn (hemogen): (TS28, RNA in situ) PMID:11404085
- Lyve1 (lymphatic vessel endothelial hyaluronan receptor 1): (TS28, immunohistochemistry) PMID:21705651
- Pld4 (phospholipase D family member 4): (TS28, immunohistochemistry) PMID:21085684
- Fn1 (fibronectin 1): (TS28, immunohistochemistry) PMID:16836587
- Vcam1 (vascular cell adhesion molecule 1): (TS27, immunohistochemistry) PMID:16836587; (TS28, immunohistochemistry) PMID:17628549; 1 more
- Adgre5 (adhesion G protein-coupled receptor E5): (TS28, knock-in reporter)
- S100a9 (S100 calcium binding protein A9 (calgranulin B)): (TS28, immunohistochemistry) PMID:12640137
- Adipor2 (adiponectin receptor 2): (TS28, knock-in reporter)
- Rnaseh2b (ribonuclease H2, subunit B): (TS28, immunohistochemistry) PMID:22579044
- Flcn (folliculin): (TS28, knock-in reporter) PMID:19843504
- Ppm1f (protein phosphatase 1F (PP2C domain containing)): (TS28, knock-in reporter)
- Chil3 (chitinase-like 3): (TS28, immunohistochemistry) PMID:12101265
- Pde2a (phosphodiesterase 2A, cGMP-stimulated): (TS28, immunohistochemistry) PMID:19506089
- Xcr1 (chemokine (C motif) receptor 1): (TS28, knock-in reporter)
- Tal1 (T cell acute lymphocytic leukemia 1): (TS28, immunohistochemistry) PMID:8118024
- Plod3 (procollagen-lysine, 2-oxoglutarate 5-dioxygenase 3): (TS28, immunohistochemistry) PMID:16996725
- Mxd1 (MAX dimerization protein 1): (TS28, RNA in situ) PMID:7896882
- Arf6 (ARF GTPase 6): (TS28, RNA in situ) PMID:21069828
- Tgfbr1 (transforming growth factor, beta receptor I): (TS28, knock-in reporter)
- Cd248 (CD248 antigen, endosialin): (TS28, immunohistochemistry) PMID:16965941; (TS28, immunohistochemistry) PMID:17628549
- Phpt1 (phosphohistidine phosphatase 1): (TS28, immunohistochemistry) PMID:19396692
- Slc40a1 (solute carrier family 40 (iron-regulated transporter), member 1): (TS28, knock-in reporter)
- Tnc (tenascin C): (TS28, immunohistochemistry) PMID:7687262
- Epb42 (erythrocyte membrane protein band 4.2): (TS28, RNA in situ) PMID:9427728; (TS27, RNA in situ) PMID:9427728
- Nr5a1 (nuclear receptor subfamily 5, group A, member 1): (TS28, immunohistochemistry) PMID:10029587
- Ppm1g (protein phosphatase 1G (formerly 2C), magnesium-dependent, gamma isoform): (TS28, knock-in reporter)
- Adgre1 (adhesion G protein-coupled receptor E1): (TS28, immunohistochemistry) PMID:9560474
- Ncoa4 (nuclear receptor coactivator 4): (TS28, immunohistochemistry) PMID:20354146
- Aff1 (AF4/FMR2 family, member 1): (TS28, RNA in situ) PMID:9365243
- Acvrl1 (activin A receptor, type II-like 1): (TS28, knock-in reporter)
- Chst3 (carbohydrate sulfotransferase 3): (TS28, knock-in reporter)
- Brk1 (BRICK1, SCAR/WAVE actin-nucleating complex subunit): (TS28, knock-in reporter) PMID:20861187
- Mtmr2 (myotubularin related protein 2): (TS28, knock-in reporter)
- Mapkapk2 (MAP kinase-activated protein kinase 2): (TS28, knock-in reporter)
- Adgrb2 (adhesion G protein-coupled receptor B2): (TS28, knock-in reporter)
- Atxn3 (ataxin 3): (TS28, immunohistochemistry) PMID:15233999
- Parp1 (poly (ADP-ribose) polymerase family, member 1): (TS28, RNA in situ) PMID:18069692
- Cd3e (CD3 antigen, epsilon polypeptide): (TS28, immunohistochemistry) PMID:17628549
- Rnaseh2a (ribonuclease H2, large subunit): (TS28, immunohistochemistry) PMID:22579044
- Itga4 (integrin alpha 4): (TS28, immunohistochemistry) PMID:7526952
- Adora3 (adenosine A3 receptor): (TS28, RNA in situ) PMID:11749073
- Cd59a (CD59a antigen): (TS28, immunohistochemistry) PMID:11471050
- Thbd (thrombomodulin): (TS28, immunohistochemistry) PMID:28306049
- Sparcl1 (SPARC-like 1): (TS28, RNA in situ) PMID:9199668
- Rrp15 (ribosomal RNA processing 15 homolog): (TS28, RNA in situ) PMID:17163456
- Lats2 (large tumor suppressor 2): (TS28, knock-in reporter)
- Nbn (nibrin): (TS28, RNA in situ) PMID:10915761
- Parp14 (poly (ADP-ribose) polymerase family, member 14): (TS28, RNA in situ) PMID:18069692
- Tspo2 (translocator protein 2): (TS28, RNA in situ) PMID:19729679
- Adamts5 (ADAM metallopeptidase with thrombospondin type 1 motif 5): (TS28, knock-in reporter)
- Cd59b (CD59b antigen): (TS28, immunohistochemistry) PMID:11471050
- Aspm (abnormal spindle microtubule assembly): (TS28, RNA in situ) PMID:12351193
- Mrc1 (mannose receptor, C type 1): (TS28, immunohistochemistry) PMID:9560474
- Tnfaip2 (tumor necrosis factor, alpha-induced protein 2): (TS28, RNA in situ) PMID:8106408
- Limk2 (LIM domain kinase 2): (TS28, immunohistochemistry) PMID:16399995
- Fzd1 (frizzled class receptor 1): (TS28, knock-in reporter)
- Rnaseh2c (ribonuclease H2, subunit C): (TS28, immunohistochemistry) PMID:22579044

Identifier: EMAPA:35806
Parent terms: part of spleen pulp
Child terms with annotated genes: spleen venous sinus (1)
